Phenotype: dopaminergic PPM3 neuron
Species: Drosophila melanogaster
Database: FlyBase phenotype annotations (phenotypic class, or the anatomical structure affected)
Description: A dopaminergic neuron whose cell body is located in a cluster in the cortex of the superior posterior slope of the adult brain (Mao and Davis, 2009). There are approximately 8-9 of these cells and their axons project along the medial equatorial fascicle to the central complex and adjacent neuropil regions (Omoto et al., 2018). It belongs to the DM6 (CM3) primary lineage (Ren et al., 2016; Hartenstein et al., 2017; Schlegel et al., 2024), but does not mature until metamorphosis (Hartenstein et al., 2017).
Identifier: FBbt:00100218
Synonyms: PM cell cluster neuron; PPM3; PPM3 cluster neuron; protocerebral posteriomedial dopaminergic cluster 3 neuron; protocerebral posterior medial dopaminergic cluster neuron 3; TH-positive posterior medial cluster neuron 3
Parent terms: is a supraesophageal ganglion neuron; is a primary neuron; is a adult central complex neuron; is a adult DM6 lineage neuron; is a adult dopaminergic neuron; part of adult brain

Genes whose perturbation gives this phenotype (4):
- iPLA2-VIA (calcium-independent phospholipase A2 VIA): iPLA2-VIA<null> (progressive) PMID:31548400
- srl (spargel): srl<KG08646> (adult stage) PMID:28407521
- Synj (Synaptojanin): Synj<RQ> (adult stage) PMID:28331029
- Chchd2 (Coiled-coil-helix-coiled-coil-helix domain containing 2): Chchd2<null> (decreased number) PMID:31799427
